Organism: Homo sapiens
Source: ChEA3, GTEx co-expression library
Content: the 300 genes whose expression follows the factor's most closely across GTEx samples

Co-expressed genes (300):
HCAR3, FCAR, HCAR2, ARAP1-AS2, LCP2, CYTIP, MEFV, FYB1, SLC2A3, C5AR1, CD300A, TREM1, DHX34, OSM, RELT, RIT1, SNORD89, CARD19, HBB, HBA2, NCR1, CXCR4, ADGRG3, PLAUR, TAGAP,
MCTP2, FAM157A, FMNL1, TLE3, KLRD1, MTMR3, TLR2, GTPBP1, TXK, HLA-B, RIPOR2, VNN3P, TNFRSF1B, AOAH, SAMD3, PIK3R5, PYHIN1, H2AC6, TMEM71, ARRB2, ADAM8, ZBP1, CEACAM3, RNF149, ZNF394,
H2BC4, PTPRC, FASLG, FGD3, SIRPB1, GMIP, KLRF1, CD244, NCF2, LUCAT1, SLA2, PLEK, CD96, PADI4, SYTL3, ITGAX, H3C4, H2BC18, CD300E, ADGRE3, KLRB1, TBX21, CD300LB, ZDHHC18, CDC42SE1,
ZNF586, RNF166, LYN, CLEC7A, ARHGAP45, PILRA, ARHGAP25, B3GNT8, TNFSF8, NLRP3, TSPAN32, CDA, RNF24, DGCR11, BIN2, PCED1B-AS1, PSTPIP1, LILRB3, CD247, TMIGD2, FPR2, NOD2, SH2D1A, TRAT1, RUBCNL,
KIR2DL4, MTF1, HCST, NINJ1, PROK2, DARS1-AS1, POU5F1P3, SLC16A6, GRAP2, IL2RG, UBALD2, IL12RB1, RAB44, SAMSN1, WAS, STK10, DEDD2, LPAR2, DOK2, SCML4, ITGAM, HBD, THEMIS2, TNFSF13B, APOBR,
FCRL6, ITGB2-AS1, KLRC4, PATL2, PRAM1, SLC12A6, CD300LF, NFKBID, CRLF3, ELL, CCR4, SIGLEC7, CD7, VAV1, R3HDM4, STK17B, LINC00937, LRRC25, RHOG, GZMB, PIK3CG, EVI2B, ARHGAP9, KLRC1, RNASEK,
C5AR2, LITAF, ZAP70, PPCDC, FCN1, ATOSB, GRK6, ANXA2R, SHISAL2A, LINC02481, USP15, GPSM3, TIGIT, PTPRE, SNX20, IPMK, KLRK1, ITGAL, RAC2, PTPRJ, CSF3R, KLRG1, XPO6, APOBEC3A, CD40LG,
CD3G, OSTF1, BCL2A1, MYO1F, H3-3A, GZMM, CD300C, NHSL2, LAPTM5, LSP1, SLC11A1, PGS1, ITK, DENND1C, PELATON, KCNA3, SLA, APBB1IP, ACAP1, GK, LINC02561, CD2, GPR141, C11orf21, CYRIB,
PHF21A, LILRB2, ABHD5, RIN3, DENND3, PRF1, NCR3, ICOS, GPR65, UBASH3A, UNC13D, SH2D2A, H2BC20P, TET2, IL18RAP, FGR, SH3BP1, S100Z, ANKRD13D, IKZF1, TRAF3IP3, DEF6, LILRA6, NAMPT, CCR1,
H2AC20, SRPK1, ADGRE2, USP4, NUTM2B-AS1, CYTH4, STX3, GZMA, PXN-AS1, BST1, ATG16L2, MYD88, ST8SIA4, TCP11L2, DOK3, LIMK2, THEMIS, H1-3, SIGLEC5, GLA, TRIM25, KIR3DX1, CTSW, LCP1, TBC1D10C,
SLFN12L, MKNK1-AS1, CSF2RA, RP2, CHST15, SPI1, CXorf38, OSCAR, CTSS, NPL, FERMT3, GPR171, SIGLEC14, ARAP1, PLBD1, ELF4, SH3BGRL3, TGFB1, ITGB2, KIR3DL2, MPP1, CLEC4A, LILRA1, PLXNC1, C19orf38,
GFI1, CFLAR-AS1, ARL11, CPPED1, CR1, SP110, RGS18, FCGR2A, CDKN2D, DLEU2, CD3D, NCF4, CSNK1A1L, JAK3, GZMK, TREML3P, HPSE, CASP1, CD53, CCR5, KIR3DL1, TBXAS1, RGL4, IL17RA, ARHGAP26

Transcription factor: MXD1 (MAX dimerization protein 1)
